Relations of Homo sapiens HEXB in curated interaction databases, through Pathway Commons

HEXB interacts with ABCE1 (BioGRID) [PMID 25659154]; AIRE (IntAct) [PMID 35914814]; ALDH1B1 (BioGRID) [PMID 22863883]; APOD (BioGRID) [PMID 33961781]; ASB3 (IntAct) [PMID 32814053]; BAP1 (BioGRID) [PMID 35446349]; BNIP2 (BioGRID) [PMID 22863883]; CANX (BioGRID) [PMID 35271311]; CAPN15 (IntAct) [PMID 32814053]; CCP110 (IntAct) [PMID 35709258]; COPS3 (IntAct) [PMID 32814053]; CSNK2A1 (BioGRID) [PMID 35271311]; CSNK2B (IntAct/BioGRID) [PMID 21900206]; CUL3 (BioGRID) [PMID 35563538]; EGFR (BioGRID) [PMID 35384245]; EIF2D (HPRD) [PMID 7299841]; EZR (BioGRID) [PMID 22863883]; FAM210B (IntAct/BioGRID) [PMID 32296183]; FBXO2 (BioGRID) [PMID 33961781]; FBXO6 (BioGRID) [PMID 22268729]; FH (BioGRID) [PMID 22863883]; GRB2 (BioGRID) [PMID 26344197]; GTF3C4 (BioGRID) [PMID 22863883]; HEXA (IntAct/BioGRID) [PMID 16698036, 28514442, 33961781]; HK1 (BioGRID) [PMID 22863883].
HEXB interacts with HK2 (BioGRID) [PMID 22863883]; HNRNPH3 (BioGRID) [PMID 35831314]; HOXA1 (IntAct/BioGRID) [PMID 32296183]; HSPA9 (BioGRID) [PMID 35831314]; IGF2R (BioGRID) [PMID 33961781]; IPO5 (BioGRID) [PMID 22863883]; IPO9 (BioGRID) [PMID 22863883]; KLHL36 (IntAct) [PMID 32814053]; LAMP1 (BioGRID) [PMID 35271311]; LNX1 (IntAct) [PMID 32814053]; MAP2K1 (BioGRID) [PMID 35271311]; MKRN3 (IntAct) [PMID 32814053]; NAE1 (IntAct) [PMID 32814053]; NHLRC2 (BioGRID) [PMID 30397336]; NUP43 (IntAct) [PMID 32814053]; NXF2 (IntAct) [PMID 32814053]; NXF2B (IntAct) [PMID 32814053]; OTUB1 (IntAct) [PMID 32814053]; PDCD10 (BioGRID) [PMID 22863883]; PIAS1 (IntAct) [PMID 32814053]; PLPBP (BioGRID) [PMID 22863883]; POC5 (IntAct) [PMID 35709258]; POTEB2 (BioGRID) [PMID 33961781]; RARS1 (BioGRID) [PMID 35831314]; RCHY1 (IntAct) [PMID 32814053].
HEXB interacts with RNF183 (IntAct) [PMID 32814053]; RNMT (BioGRID) [PMID 35831314]; RPL22 (BioGRID) [PMID 22863883]; RWDD4 (IntAct) [PMID 32814053]; SMC6 (IntAct/BioGRID) [PMID 26496610]; SOD1 (IntAct/BioGRID) [PMID 26496610, 29128334]; SQSTM1 (BioGRID) [PMID 33545068]; STIM1 (BioGRID) [PMID 26344197]; STIM2 (BioGRID) [PMID 26344197]; SUGT1 (BioGRID) [PMID 35831314]; TATDN1 (BioGRID) [PMID 22863883]; TENT5C (BioGRID) [PMID 32963011]; TGOLN2 (BioGRID) [PMID 35696571]; TLE1 (IntAct) [PMID 32814053]; TMEM106B (BioGRID) [PMID 33545068]; TMEM14B (IntAct/BioGRID) [PMID 32296183]; TMEM192 (BioGRID) [PMID 33545068]; TMPRSS4 (BioGRID) [PMID 34709727]; TRIM67 (BioGRID) [PMID 36215168]; TSNAX (IntAct/BioGRID) [PMID 26496610]; TUFM (BioGRID) [PMID 22863883]; UBL3 (IntAct) [PMID 32814053]; UBQLN2 (IntAct) [PMID 32814053]; UBQLN3 (IntAct) [PMID 32814053]; UBQLNL (IntAct) [PMID 32814053].
HEXB interacts with UBR1 (IntAct) [PMID 32814053]; UBR7 (BioGRID) [PMID 22863883]; VCPKMT (BioGRID) [PMID 23349634]; WWP2 (IntAct) [PMID 32814053]; XIAP (IntAct) [PMID 32814053]; ZBTB16 (IntAct) [PMID 32814053]; ZRANB1 (BioGRID) [PMID 35944360].
HEXB is in a complex with HEXA (IntAct/CORUM) [PMID 6458607, 11707436, 14681455, 16698036, 25645918].